Disease: Ehlers-Danlos syndrome classic-like 2
Species: Danio rerio
Database: Alliance of Genome Resources disease annotations
Description: An Ehlers-Danlos syndrome that has material basis in homozygous or compound heterozygous mutation in the AEBP1 gene on chromosome 7p13 and that is characterized by severe joint and skin laxity, osteoporosis involving the hips and spine, osteoarthritis, soft redundant skin that can be acrogeria-like, delayed wound healing with abnormal atrophic scarring, and shoulder, hip, knee, and ankle dislocations.
Identifier: DOID:0080732
Synonyms: AEBP1-related condition; AEBP1-related disorders; EDSCLL2
Parent terms: is a autosomal recessive disease; is a Ehlers-Danlos syndrome
Evidence codes: IEA electronic annotation

Associated genes (2):
- aebp1a (AE binding protein 1a): implicated via orthology, IEA based on AEBP1 (Hsa)
- aebp1b (AE binding protein 1b): implicated via orthology, IEA based on AEBP1 (Hsa)
